decreased myeloid cell number in bone marrow
Mus musculus, Mouse Genome Informatics, Mammalian Phenotype annotations of single-gene genotypes

reduction in the number of CD45+ CD11b+ GR1- myeloid cells in the bone marrow

Identifier: MP:0013414
Parent terms: is a abnormal myeloid cell number in bone marrow; is a decreased myeloid cell number

Genes whose perturbation gives this phenotype (2):
- Ifng (interferon gamma): Ifng<tm1.1Hayg>/Ifng<tm1.1Hayg> PMID:25342713
- Zfand2b (zinc finger, AN1 type domain 2B): Zfand2b<tm1Otin>/Zfand2b<tm1Otin> PMID:26692333
